# protein N-linked glycosylation (GO:0006487)

Organism: Danio rerio
Source: FishEnrichr library GO Biological Process GeneRIF Predicted zscore
Set type: genes predicted for the term from their co-expression with genes already linked to it

Genes (72):
agr2 cd180 cd2ap cldnb cnpy1 cnr2 crabp2a csf3a ctsk cxcl11.1 cxcl12a cxcl8a cxcl8b.1 eif1axb elocb enpp1 entpd1 evx1 fn1a foxi3a gadd45aa gpr132b grna havcr1 id3
ifng1r ihhb il1b il4r.1 il6 irf7 irf8 lyn m6pr mafba manf mmp13a.1 mmp14b mpeg1.1 myod1 nocta nox1 optn pitpnaa pmaip1 ponzr1 psmd10 ptpn6 rab1ab rac2
rap1b rbp7a rgs2 rpl22 rpl36 shha shhb slc7a7 smad1 snx5 spi1b srgap2 sting1 tlr1 tlr5a tmsb4x tnfa tnfb tnfrsf1a tnfsf13b trpv1 tspan36
